# NECAB1

Organism: Homo sapiens
Source: miEAA, NPInter mature

microRNAs (70):
hsa-miR-18a-3p hsa-miR-466 hsa-miR-452-3p hsa-miR-32-3p hsa-miR-656-3p hsa-miR-488-3p hsa-miR-1322 hsa-miR-3164 hsa-miR-3162-5p hsa-miR-577 hsa-miR-3161 hsa-miR-382-3p hsa-miR-202-3p hsa-miR-3143 hsa-miR-448 hsa-miR-495-3p hsa-miR-487a-3p hsa-miR-4282 hsa-miR-409-3p hsa-miR-936 hsa-miR-330-3p hsa-miR-33b-3p hsa-miR-586 hsa-miR-215-5p hsa-miR-18b-3p
hsa-miR-568 hsa-miR-4289 hsa-miR-196a-3p hsa-miR-493-3p hsa-miR-491-3p hsa-miR-297 hsa-miR-576-3p hsa-miR-96-3p hsa-miR-138-2-3p hsa-miR-132-3p hsa-miR-2052 hsa-miR-26a-2-3p hsa-miR-195-3p hsa-miR-144-3p hsa-miR-664a-3p hsa-miR-548g-3p hsa-miR-380-3p hsa-miR-1208 hsa-miR-16-2-3p hsa-miR-1290 hsa-miR-338-3p hsa-miR-192-3p hsa-miR-651-5p hsa-miR-186-3p hsa-miR-548q
hsa-miR-944 hsa-miR-4325 hsa-miR-212-3p hsa-miR-425-3p hsa-miR-26a-1-3p hsa-miR-182-3p hsa-miR-513a-3p hsa-miR-2054 hsa-miR-541-3p hsa-miR-1227-3p hsa-miR-10b-3p hsa-miR-548e-3p hsa-miR-15b-3p hsa-miR-610 hsa-miR-580-3p hsa-miR-224-3p hsa-miR-522-3p hsa-miR-136-3p hsa-miR-655-3p hsa-miR-770-5p
